Organism: Mus musculus
Source: Enrichr library MGI Mammalian Phenotype 2017
Set type: genes associated with a phenotype

Genes (63):
Myh9, Gnaq, Fermt3, Itgb3, Fgg, Mcpt4, Vwf, Cpb2, Fgl2, Anxa2, Nos2, F9, Mertk, Gp6, Itga2b, Prdx6, Procr, Pik3cg, Emilin2, Serpinf2, Thbd, Gas6, Pik3c2a, C3, Serpinc1,
Inpp5d, Ano6, Vtn, Selp, Cd40lg, Gata3, Rab27b, C4a, P2ry12, F5, Ptgs2, Fads2, Bmal1, Capn1, Vps33a, Slc9a8, Zfp385a, F7, Grip1, Pros1, Dtnbp1, Mgat2, Adamts13, Gnaz, Proc,
Fga, Plg, Mfap2, F3, Tbp, F2, P2ry1, Scube1, Ptgs1, Vkorc1, Tfpi, F8, F13a1

Set: MP:0002551 abnormal blood coagulation
